# chronic ulcerative colitis; colitis, ulcerative; crohn disease; crohn's disease; diabetes mellitus, insulin-dependent; diabetes mellitus, type 1; inflammatory bowel disease, nos; inflammatory bowel diseases

Organism: Homo sapiens
Source: Harmonizome dataset GAD Gene-Disease Associations
Set type: disease
Association: gene-disease associations curated from genetic association studies
Measurement: genetic association by data aggregation from genome-wide association and other genetic association studies

disease cluster belonging to disease group immune (Genetic Association Database)

Genes (10):
- CCNY (cyclin Y)
- HERC2 (HECT and RLD domain containing E3 ubiquitin protein ligase 2)
- ICOSLG (inducible T cell costimulator ligand)
- IL10 (interleukin 10)
- IL18RAP (interleukin 18 receptor accessory protein)
- IL26 (interleukin 26)
- IL27 (interleukin 27)
- PTPN22 (protein tyrosine phosphatase non-receptor type 22)
- TNFAIP3 (TNF alpha induced protein 3)
- TNFSF15 (TNF superfamily member 15)
